Organism: Homo sapiens
Source: Rat Genome Database disease ontology annotations
Evidence codes: ISO sequence orthology

Genes annotated directly (1):
- ARRB2 (arrestin beta 2): ISO PMID:19399231

Disease: pain agnosia
An agnosia that is a loss of the ability to perceive and process pain.
Identifier: DOID:0060145
Synonyms: analgesia
Parent terms: is a agnosia
